Cell type: Endothelial cell, Dorsolateral prefrontal cortex
Species: Mus musculus
Database: CellMarker 2.0
Cell Ontology: CL:0000115
Papers: Vascular and blood-brain barrier-related changes underlie stress responses and resilience in female mice and depression in human tissue. Nature communications 2022 (PMID 35013188)
Tissue: Dorsolateral prefrontal cortex
Condition: normal

Marker genes (1):
- Pecam1 (platelet/endothelial cell adhesion molecule 1): experiment (PMID 35013188)
